AGRN
Homo sapiens, miEAA, miRTarBase mature

microRNAs (7):
hsa-miR-1-3p, hsa-miR-155-5p, hsa-miR-16-5p, hsa-miR-4323, hsa-miR-4632-3p, hsa-miR-4758-3p, hsa-miR-500b-3p
